Disease: hypomyelinating leukodystrophy 11
Species: Caenorhabditis elegans
Database: Alliance of Genome Resources disease annotations
Description: A hypomyelinating leukodystrophy characterized by autosomal recessive inheritance of delayed psychomotor development and other neurologic features associated with hypomyelination that has material basis in homozygous or compound heterozygous mutation in the POLR1C gene on chromosome 6p21.
Identifier: DOID:0060792
Synonyms: 4H leukodystrophy 3; HLD11
Parent terms: is a autosomal recessive disease; is a hypomyelinating leukodystrophy
Evidence codes: IEA electronic annotation

Associated genes (1):
- rpac-40 (DNA-directed RNA polymerases I and III subunit RPAC1): implicated via orthology, IEA based on POLR1C (Hsa)
